Organism: Homo sapiens
Source: DisGeNET, all sources
Class: Neoplastic Process

Score 0.3 or more (4):
- IDH1 (isocitrate dehydrogenase (NADP(+)) 1)
- IDH2 (isocitrate dehydrogenase (NADP(+)) 2)
- PTEN (phosphatase and tensin homolog)
- YAP1 (Yes1 associated transcriptional regulator)

Score below 0.1, mostly text-mined (2):
- TEK (TEK receptor tyrosine kinase)
- FOXO1 (forkhead box O1)

Disease: Hemangioma, Intramuscular
UMLS: C0205789
